WDHD1 (Homo sapiens): relations recorded in curated interaction databases

WDHD1 interacts with ACTC1 (BioGRID) [PMID 30890647]; ACTR1A (BioGRID) [PMID 35831314]; ADRM1 (BioGRID) [PMID 35831314]; AKAP12 (BioGRID) [PMID 35831314]; ATF2 (BIND) [PMID 15546613]; ATXN7L1 (BioGRID) [PMID 33961781]; BAG2 (BioGRID) [PMID 33961781]; BAG6 (BioGRID) [PMID 22863883]; BRCA1 (BioGRID) [PMID 27940552]; BRCC3 (BioGRID) [PMID 22863883]; BRD4 (BioGRID) [PMID 32416067]; CA10 (IntAct/BioGRID) [PMID 26186194, 28514442, 33961781]; CAPRIN1 (BioGRID) [PMID 35831314]; CBX4 (IntAct) [PMID 21282530]; CCDC71 (BioGRID) [PMID 33961781]; CCL26 (BioGRID) [PMID 33961781]; CD2AP (BioGRID) [PMID 22863883]; CDC45 (BioGRID) [PMID 23364835]; CDK8 (IntAct/BioGRID) [PMID 29568061]; CHD4 (BioGRID) [PMID 35831314]; CLSPN (BioGRID) [PMID 26082189]; COA7 (BioGRID) [PMID 22939629]; COPA (BioGRID) [PMID 35831314]; COPB2 (BioGRID) [PMID 35831314]; CPNE5 (IntAct/BioGRID) [PMID 28514442, 33961781].
WDHD1 interacts with CUL4A (BioGRID) [PMID 30945288]; CUL4B (BioGRID) [PMID 34923765]; DCTN1 (BioGRID) [PMID 35831314]; DCTN2 (BioGRID) [PMID 35831314]; DCTN5 (BioGRID) [PMID 35831314]; DDX23 (BioGRID) [PMID 35831314]; DNA2 (IntAct) [PMID 22570476]; DPF2 (BioGRID) [PMID 28533407]; DSCC1 (BioGRID) [PMID 35831314]; DYRK1A (BioGRID) [PMID 30979931]; E2F1 (BIND) [PMID 11799067, 15706352, 15731768]; E2F2 (BIND) [PMID 15706352]; E2F3 (BIND) [PMID 15706352]; E2F4 (BIND) [PMID 11799067, 15525513, 15706352, 15782160]; ECT2 (BioGRID) [PMID 22990118]; EEF1AKMT3 (BioGRID) [PMID 33961781]; EGLN3 (IntAct/BioGRID) [PMID 26972000]; ELK4 (BIND) [PMID 9130707]; ELP1 (BioGRID) [PMID 35831314]; EML4 (BioGRID) [PMID 35831314]; EP300 (BioGRID) [PMID 33742100]; ESR2 (BioGRID) [PMID 29509190]; FLII (BioGRID) [PMID 35831314]; FNBP1 (BioGRID) [PMID 35831314]; FOXJ2 (IntAct/BioGRID) [PMID 25609649].
WDHD1 interacts with FOXS1 (IntAct/BioGRID) [PMID 25609649]; FZR1 (BioGRID) [PMID 33306668]; GATAD2B (BioGRID) [PMID 35831314]; GIGYF2 (BioGRID) [PMID 35831314]; GINS3 (BioGRID) [PMID 26344197]; GINS4 (BioGRID) [PMID 26344197]; GOLGA3 (BioGRID) [PMID 35831314]; GREM2 (BioGRID) [PMID 33961781]; GTF2E2 (IntAct/BioGRID) [PMID 28514442, 33961781]; H3C13 (BioGRID) [PMID 21725360]; H3C14 (BioGRID) [PMID 21725360]; H3C15 (BioGRID) [PMID 21725360]; HNRNPR (BioGRID) [PMID 22863883]; HNRNPU (BioGRID) [PMID 35831314]; HOOK1 (BioGRID) [PMID 35831314]; HSPA1A (BioGRID) [PMID 33961781]; HSPA1B (BioGRID) [PMID 33961781]; HSPA2 (BioGRID) [PMID 33961781]; HSPA7 (BioGRID) [PMID 33961781]; IMMP1L (IntAct/BioGRID) [PMID 31617661]; IMMP2L (IntAct/BioGRID) [PMID 31617661]; IMP3 (BioGRID) [PMID 33961781]; INSIG1 (BioGRID) [PMID 32322062]; JUN (BIND) [PMID 15546613]; KAT2A (IntAct/BioGRID) [PMID 21725360, 21987584].
WDHD1 interacts with KCMF1 (BioGRID) [PMID 29511261]; KPNA1 (BioGRID) [PMID 33961781]; KPNA2 (BioGRID) [PMID 35831314]; LMO1 (BioGRID) [PMID 33961781]; LRRFIP1 (BioGRID) [PMID 35831314]; MAD2L1 (BioGRID) [PMID 33961781]; MAP4 (BioGRID) [PMID 22863883]; MATR3 (BioGRID) [PMID 35831314]; MCM2 (BioGRID) [PMID 35831314]; MCM6 (BioGRID) [PMID 35831314]; MCM7 (BioGRID) [PMID 26082189]; MGME1 (IntAct/BioGRID) [PMID 28514442, 33961781]; MOB3C (BioGRID) [PMID 37536630]; MRPL1 (BioGRID) [PMID 35831314]; MRPL42 (BioGRID) [PMID 33961781]; MSH6 (BioGRID) [PMID 35831314]; NASP (BioGRID) [PMID 35831314]; NBN (BioGRID) [PMID 27940557]; NCAPD2 (BioGRID) [PMID 35831314]; NCAPG (BioGRID) [PMID 35831314]; NCAPH (BioGRID) [PMID 35831314]; NCOA1 (BioGRID) [PMID 16051665]; NCOA2 (BioGRID) [PMID 16051665]; NETO2 (IntAct/BioGRID) [PMID 26496610]; NR3C1 (BioGRID) [PMID 31182584].
WDHD1 interacts with NTRK1 (BioGRID) [PMID 25921289]; NUP50 (IntAct/BioGRID) [PMID 26186194, 28514442, 33961781, 34079125]; PARP1 (BioGRID) [PMID 34079125]; PAXIP1 (BioGRID) [PMID 22990118]; PCNA (BioGRID) [PMID 35831314]; PDIA3 (BioGRID) [PMID 35831314]; PHF1 (BioGRID) [PMID 33961781]; PIGF (BioGRID) [PMID 33961781]; PIK3R1 (BioGRID) [PMID 26839216]; PLAUR (BioGRID) [PMID 22939629]; PLBD2 (BioGRID) [PMID 22939629]; PLEKHA4 (BioGRID) [PMID 31091453]; POLA1 (BioGRID) [PMID 26344197]; POLR1G (BioGRID) [PMID 34079125]; POLR2A (BioGRID) [PMID 22863883]; PPP4C (BioGRID) [PMID 35831314]; PPP4R3A (BioGRID) [PMID 35831314]; PRECSIT (BioGRID) [PMID 33961781]; PRKCSH (BioGRID) [PMID 35831314]; PRKN (BioGRID) [PMID 35256949, 35509820]; PRNP (BioGRID) [PMID 36543142]; PSMC1 (BioGRID) [PMID 35831314]; PSMC6 (BioGRID) [PMID 35831314]; PSMD4 (BioGRID) [PMID 35831314]; PTPN11 (BioGRID) [PMID 35831314].
WDHD1 interacts with RABEP2 (BioGRID) [PMID 22863883]; RAD50 (BioGRID) [PMID 27940557]; RAMP1 (BioGRID) [PMID 33961781]; RBBP4 (BioGRID) [PMID 35831314]; RBBP8 (BioGRID) [PMID 27940552, 27940557]; RBL2 (BIND) [PMID 15525513]; RCOR1 (BioGRID) [PMID 35831314]; RPA1 (BioGRID) [PMID 24332808, 26082189]; RPA2 (BioGRID) [PMID 24332808, 26082189]; RPA3 (BioGRID) [PMID 24332808]; RPL35A (BioGRID) [PMID 33961781]; S100A6 (BioGRID) [PMID 33961781]; SELENBP1 (BioGRID) [PMID 22939629]; SF3A3 (BioGRID) [PMID 26344197]; SF3B2 (BioGRID) [PMID 35831314]; SIRT6 (BioGRID) [PMID 24169447]; SLC35G1 (BioGRID) [PMID 33961781]; SLC4A1AP (BioGRID) [PMID 35831314]; SLU7 (BioGRID) [PMID 33961781]; SMARCB1 (BioGRID) [PMID 35831314]; SMC2 (BioGRID) [PMID 35831314]; SMC4 (BioGRID) [PMID 35831314]; SMYD3 (BIND) [PMID 15235609]; SNRNP200 (BioGRID) [PMID 22863883]; SPAG9 (BioGRID) [PMID 35831314].
WDHD1 interacts with SPIN2B (IntAct/BioGRID) [PMID 26186194, 28514442, 33961781]; SPMIP5 (BioGRID) [PMID 33961781]; SRF (BIND) [PMID 15610731]; SRRT (BioGRID) [PMID 35831314]; SSRP1 (BioGRID) [PMID 35271311]; STIP1 (BioGRID) [PMID 33239621]; SUMO2 (BioGRID) [PMID 32786267]; SUZ12 (BioGRID) [PMID 27634302]; TERF2IP (BioGRID) [PMID 34079125]; TIMELESS (BioGRID) [PMID 26082189]; TIPARP (BioGRID) [PMID 35439318]; TIPIN (BioGRID) [PMID 26082189]; TJP2 (BioGRID) [PMID 35831314]; TPT1 (BioGRID) [PMID 28846114]; TRAP1 (BioGRID) [PMID 22939629]; TRIM28 (BioGRID) [PMID 29955894]; TRIM67 (BioGRID) [PMID 36215168]; TXNDC9 (BioGRID) [PMID 22863883]; UBE4A (BioGRID) [PMID 35831314]; UPF3B (BioGRID) [PMID 35831314]; USP37 (BioGRID) [PMID 26299517]; VIRMA (BioGRID) [PMID 29507755]; WASHC4 (BioGRID) [PMID 22863883]; XPO1 (BioGRID) [PMID 26673895]; YY1 (BioGRID) [PMID 22939629].
WDHD1 interacts with ZMYM3 (BioGRID) [PMID 22939629]; ZRANB1 (BioGRID) [PMID 35944360]; ZUP1 (BioGRID) [PMID 29576527].
WDHD1 is in a complex with CHTF18 (CORUM) [PMID 18499658]; DDX11 (CORUM) [PMID 18499658]; DSCC1 (CORUM) [PMID 18499658]; ESCO1 (CORUM) [PMID 18499658]; PCNA (CORUM) [PMID 18499658].